H3K4me3 fibroblast of upper leg skin hg19
Homo sapiens, Enrichr library ENCODE Histone Modifications 2015

Set type: genes marked by a histone modification in a cell type, from ChIP-seq
Resource: http://genome.ucsc.edu/ENCODE/downloads.html

Genes (1975):
A1BG, AADAT, AAK1, ABCD1, ABCE1, ABCG4, ABHD6, ABI3BP, ABLIM1, ACADM, ACIN1, ACOT7, ACOX1, ACOX2, ACP2, ACSS1, ACSS3, ACTC1, ACVR2B, ADAM23, ADAMTS19, ADAMTS2, ADAMTS5, ADAMTS7, ADAMTS8,
ADAMTSL4, ADAT3, ADGRA3, ADIPOR1, ADORA2B, ADPRH, ADRA1B, ADRA1D, ADRA2A, ADRB2, AFG1L, AGBL4, AGO2, AGPAT1, AGPAT3, AGPAT5, AGTR1, AHCYL2, AIFM2, AIG1, AKAP11, AKAP13, AKAP8, AKIRIN2-AS1, ALDH16A1,
ALDH5A1, ALDOC, ALKBH5, ALKBH7, ALOX12, AMOT, ANKDD1A, ANKEF1, ANKMY1, ANKRD11, ANKRD20A5P, ANKRD27, ANKS1B, ANOS1, ANTKMT, AOX1, AP1S3, AP4S1, AP5B1, APBB1, APIP, APLN, APOBEC3D, APOLD1, APOM,
APP, AQP5, AR, ARFGEF1, ARHGAP11A, ARHGAP11B, ARHGAP20, ARHGAP29, ARHGAP33, ARHGEF11, ARHGEF26-AS1, ARID1A, ARL6IP4, ARMC5, ARMC7, ARMC8, ARMCX5-GPRASP2, ARNT2, ARPC4, ARPC4-TTLL3, ARPP19, ARRDC2, ARSD, ARSG, ART5,
AS3MT, ASXL1, ASXL3, ATAD2, ATAD3A, ATAD5, ATG12, ATOSA, ATP10D, ATP23, ATP6AP2, ATP8B3, ATP9A, ATXN7, AUNIP, AURKB, AUTS2, AVEN, AVL9, AXIN1, B4GALNT4, B9D1, BAALC-AS2, BACE2, BACH2,
BAG2, BAG4, BAIAP2, BAK1, BAMBI, BAZ1A, BCL10, BCL2L1, BCL2L12, BCO1, BCR, BEAN1, BICD1, BID, BIRC3, BLOC1S6, BMP2, BMP8A, BMPR2, BOC, BOD1L1, BOK-AS1, BRD3, BRME1, BROX,
BRSK1, BRWD1, BRWD3, BSG, BTD, BYSL, C11orf91, C12orf42, C14orf39, C19orf48P, C1orf35, C1orf56, C1QBP, C1RL-AS1, C20orf96, C2CD4A, C2CD5, C3orf38, C6orf147, CA11, CA5B, CABCOCO1, CACNB4, CACYBP, CADPS2,
CALCRL, CALM2, CAMK2D, CAMSAP1, CAP2, CAPN1, CAPS2, CAPZA1, CASKIN1, CASP9, CASZ1, CATSPER2P1, CBLL1, CBS, CBX6, CC2D2B, CCDC102B, CCDC122, CCDC134, CCDC138, CCDC142, CCDC181, CCDC22, CCDC28A, CCDC61,
CCDC62, CCDC68, CCDC77, CCDC81, CCDC85B, CCNJ, CCNT1, CCSAP, CD164, CD2AP, CD55, CDC123, CDC14B, CDC25A, CDC42BPG, CDC42EP3, CDCA2, CDCA4, CDH10, CDH2, CDK11A, CDK11B, CDK20, CDK2AP1, CDK2AP2,
CDK5R2, CDK6, CDKN1A, CDNF, CDON, CDT1, CDYL2, CECR7, CENPM, CENPO, CENPS, CENPS-CORT, CENPT, CEP170, CEP192, CEP250, CEP41, CEP44, CEP68, CEP85, CEP85L, CEP89, CEPT1, CERCAM, CERS2,
CERS5, CERT1, CFAP144, CFAP46, CFAP73, CGGBP1, CGREF1, CH25H, CHAF1B, CHCHD6, CHD3, CHD9, CHLSN, CHMP4A, CHORDC1, CHRNA5, CHST3, CHST6, CHSY1, CHSY3, CIBAR1-DT, CILP2, CIMAP3, CIMIP2C, CIMIP6,
CITED1, CITED4, CKAP2, CLCF1, CLEC2B, CLHC1, CLIC3, CLN3, CLN5, CLPB, CLPSL2, CLPTM1, CLPX, CLSPN, CLSTN1, CLUHP3, CLVS2, CMPK2, CMTM7, CNIH3, CNKSR2, CNN2, CNNM2, CNPY2, CNPY3,
CNTNAP2, CNTNAP3B, COA4, COL1A2, COL25A1, COL6A4P1, COL7A1, COL8A1, COLGALT2, COPA, COPS8, COQ2, COQ3, COQ6, CORO1A, CORO1B, CORO7, CORO7-PAM16, COX15, COXFA4L2, COXFA4L3, CPEB2, CPOX, CPS1, CPSF3,
CPT1C, CR1L, CRAMP1, CREB3L1, CRELD1, CRIP3, CRPPA, CRTC3, CRY1, CRY2, CRYZ, CSAD, CSF1, CT62, CTBP1-DT, CTBP2, CTC1, CTDNEP1, CTDSP1, CTDSP2, CTDSPL2, CTNNA1, CTPS2, CTSF, CTU1,
CUL3, CXCL1, CXCL2, CXCL3, CXCL6, CXCR4, CXXC1, CYB5D1, CYLD, CYP39A1, CYP46A1, CYP51A1, CYRIB, DANCR, DAPK1, DBF4, DCAF13, DCPS, DDHD2, DDO, DDX1, DDX39B, DDX5, DECR1, DEDD2,
DEF8, DEPDC7, DHDH, DHRS4L1, DHX57, DHX58, DIAPH1, DICER1, DIP2C, DIPK2A, DIRC3, DIS3, DIS3L, DIS3L2, DISC1, DISP3, DKK1, DKK2, DLG1, DLG3, DLG4, DLX3, DLX6, DMRTA1, DNAAF11,
DNAAF19, DNAAF2, DNAH10, DNAH12, DNAI1, DNAJB12, DNAJC28, DNAJC4, DNAJC6, DNAJC7, DNAL1, DNMT3B, DOCK1, DOCK8, DOK7, DOLK, DORIP1, DPF2, DPH6, DPY19L2, DPY19L2P2, DPY19L2P4, DPY19L3, DPYSL2, DR1,
DRC1, DRC11, DSE, DSP, DTX3, DUSP19, DUSP23, DUT, DYNC1I1, DYNC2I2, DYNLRB1, DYNLT3, DYRK1A, DZIP1L, E2F2, E2F6, E2F8, EBF1, ECI1, EDA2R, EDF1, EEF1D, EEF1DP3, EEPD1, EFCAB7,
EFHD1, EFNA4, EFNB2, EFS, EGLN3, EIF2S3, EIF3L, EIF4E1B, EIF6, ELF4, ELFN2, ELL3, ELMOD1, ELOVL3, ELOVL6, ELP1, ELP6, EML2, EML5, EMP3, EN1, ENDOG, ENKD1, ENKUR, ENO4,
ENOSF1, ENOX1, ENPEP, EOGT, EOMES, EPB41L4A-AS1, EPC2, EPHA5, EPHB2, EPHX2, EPM2A, ERAP1, ERC2, ERCC1, EREG, ERICH6B, ESPL1, ESRRA, EVC, EWSR1, EXOC4, EXOSC8, F11R, F2RL1, FABP5P3,
FAM117B, FAM161B, FAM171A1, FAM174A, FAM174B, FAM185A, FAM219B, FAM241B, FAM76B, FAM91A1, FAN1, FANCF, FANCG, FASTKD2, FAXC, FBN2, FBRSL1, FBXL13, FBXL15, FBXL19, FBXL7, FBXL8, FBXO11, FBXO25, FBXO45,
FBXO48, FBXO9, FBXW11, FBXW7, FDX1, FDXACB1, FER1L5, FGF8, FGFR1, FGFR4, FHIP1A, FIBCD1, FIGN, FIS1, FJX1, FKBP8, FLII, FLRT2, FLT1, FMN1, FMNL1, FMNL2, FOXA1, FOXK1, FRMD5,
FRMPD1, FRRS1L, FRY, FST, FSTL3, FTSJ3, FUT2BP, FXR1, FYTTD1, FZD2, GABPB1, GABPB2, GABRE, GADD45G, GADL1, GALNT12, GALNT16, GALNT5, GALNT6, GARIN5A, GARS1, GAS2, GATA2, GATA6, GBE1,
GDPD5, GEMIN8P4, GEN1, GFPT2, GFRA1, GFRA2, GGTA1P, GID8, GJA3, GLB1L, GLI1, GLIDR, GLIPR1L1, GLRA3, GLT8D1, GLUL, GLYCTK, GNA11, GNAS, GNG5, GNG8, GOLGA8B, GOLM2, GPATCH1, GPN1,
GPR150, GPR160, GPR161, GPR37, GPRC5B, GRB14, GRID1, GRIK2, GRWD1, GSDMD, GSE1, GSTA4, GSTM4, GSTM5, GSTO2, GSTP1, GTF2A1, GTF2F1, GTF2H2C, GTF2H2C_2, GTF3C2, GTF3C4, GTF3C6, GULP1, GYG1,
H1-10, H1-10-AS1, H2AC13, H2AC14, H2AC16, H2AC20, H2AC4, H2BC14, H2BC15, H2BC18, H2BC26, H2BC7, H2BP1, H3C13, H3C2, H3C3, H3C6, H4C1, H4C12, H4C2, H4C3, H4C9, HADH, HADHA, HADHB,
HAGH, HAP1, HAR1B, HAS2, HDAC4, HDGFL2, HEATR6, HECTD1, HECTD4, HECW2, HELB, HERC1, HERC3, HERPUD1, HERPUD2, HEXA, HEXA-AS1, HEXB, HEXD, HEXIM1, HEXIM2, HIGD2A, HIP1R, HIPK1, HIPK3,
HIVEP1, HMCN1, HMG20A, HMGN4, HNRNPL, HNRNPUL2, HNRNPUL2-BSCL2, HOATZ, HOTTIP, HOXA13, HOXA4, HOXB8, HOXB9, HR, HRAS, HS3ST3B1, HS6ST3, HSD17B7, HSD17B7P2, HSD52, HSF2BP, HSPA6, HSPA7, HSPA9, HTR2A,
HTR7, HTRA2, HTT-AS, ICA1L, IDE, IDH2, IDH3A, IDI1, IFIH1, IFNLR1, IFT172, IFT25, IFT27, IFT70A, IFT70B, IFT74, IFT80, IGF2BP3, IGF2R, IGFBPL1, IGSF9, IL17D, IL6R, ILDR2, INA,
ING1, ING5, INGX, INKA2, INSYN2B, IQGAP2, IRAK3, IRF4, IRS1, IRS2, IRX1, IRX5, ISL1, ISL2, ISM2, ISY1, ISY1-RAB43, ITFG1, ITGA3, ITGAV, ITGB1BP2, ITGB3BP, ITGB5, ITGB8, ITPKC,
ITPR2, IVD, JADE1, JADE2, JADE3, JAM2, JAZF1-AS1, JDP2, JHY, JOSD1, JPH1, JRK, JTB, KANK3, KAT2B, KAT6A, KAT6B, KBTBD3, KCMF1, KCNAB2, KCNF1, KCNJ12, KCNJ8, KCNMB2, KCNMB4,
KCNQ1OT1, KCTD11, KCTD16, KCTD20, KCTD21, KDM4A, KDM4B, KDM5A, KHDC1, KHDRBS3, KHNYN, KIAA0513, KIAA0586, KIF13B, KIF18B, KIF1B, KIF20A, KIF24, KIF3A, KIF6, KIF9-AS1, KIRREL2, KLC4, KLF13, KLF16,
KLHL17, KLHL18, KLHL35, KPNA3, KRCC1, KRT18, KY, LACC1, LAGE3, LAMA3, LAMB2, LAMTOR5, LAP3, LAPTM4A, LAPTM4B, LARP1B, LATS1, LAYN, LCORL, LDB1, LENG1, LENG9, LEPROTL1, LGALSL, LGR4,
LHFPL3, LHX9, LIG3, LIN9, LINC00028, LINC00240, LINC00472, LINC00473, LINC00526, LINC00574, LINC00954, LINC01138, LINC01465, LINC02872, LIX1L, LMAN2, LMNTD1, LNP1, LOC100128252, LOC100128640, LOC100128822, LOC100129250, LOC100129387, LOC100130275, LOC100130451,
LOC100130950, LOC100132111, LOC100132774, LOC100133091, LOC100133315, LOC100133612, LOC100134368, LOC100134713, LOC100144602, LOC100190938, LOC100271836, LOC100286793, LOC100287616, LOC100288069, LOC100288198, LOC100288974, LOC100289561, LOC100302401, LOC100499177, LOC100505687, LOC100505702, LOC100505854, LOC100505933, LOC100506012, LOC100506033,
LOC100506428, LOC100506451, LOC100506474, LOC100506686, LOC100506746, LOC100506757, LOC100506783, LOC100506874, LOC100506930, LOC100507032, LOC100507401, LOC100507462, LOC100507466, LOC100507557, LOC100507588, LOC100507589, LOC100630918, LOC100630923, LOC100652768, LOC151174, LOC153684, LOC154761, LOC220729, LOC220906, LOC283050,
LOC283089, LOC283143, LOC283335, LOC284276, LOC284385, LOC284648, LOC284798, LOC285074, LOC286238, LOC338799, LOC339874, LOC340544, LOC387647, LOC387723, LOC388588, LOC388906, LOC389247, LOC389765, LOC400027, LOC400752, LOC400891, LOC401980, LOC402160, LOC404266, LOC439949,
LOC439994, LOC440434, LOC440600, LOC440700, LOC641467, LOC643037, LOC643387, LOC643733, LOC643837, LOC643923, LOC644554, LOC645513, LOC646762, LOC647323, LOC678655, LOC728024, LOC728084, LOC728392, LOC728819, LOC729156, LOC729178, LOC729678, LOC92249, LOC93622, LOXL3,
LPAR4, LPIN3, LRBA, LRIG2, LRIG3, LRP3, LRRC42, LRRC45, LRRC8C-DT, LRRCC1, LRTOMT, LSM1, LSM5, LTA4H, LTBP3, LY6S-AS1, LYPD5, LYPD6B, LYRM4, LYSMD2, MACF1, MACROD1, MACROH2A2, MADD, MAFB,
MAFK, MAGEL2, MAGI1, MAGI2, MAIP1, MANEA, MANSC1, MAP1S, MAP2K2, MAP3K1, MAP3K14, MAP3K3, MAP3K5, MAP3K6, MAP4, MAP7D2, MAPDA, MAPK1, MAPKAPK2, MAPKAPK5, MAPKAPK5-AS1, MARCHF4, MARCHF6, MARCHF8, MARCHF9,
MARVELD1, MAST2, MAST4, MAT2A, MATCAP2, MB21D2, MBD2, MBD3, MBD6, MBLAC1, MBNL3, MC4R, MCF2L2, MCMBP, MDGA1, MDH1, MDK, MED22, MED24, MEF2B, MEGF9, MEI1, MEIG1, MEIS1, MELK,
MERTK, MESP2, METTL18, METTL5, MEX3A, MFSD1, MFSD2B, MGC16275, MIA3, MICAL1, MICOS13, MIDEAS, MIER2, MIIP, MINAR1, MINDY3, MIOS, MIR1204, MIR125B1, MIR1260B, MIR1292, MIR1539, MIR155, MIR17HG, MIR193A,
MIR199B, MIR21, MIR212, MIR3613, MIR3651, MIR3656, MIR3661, MIR3678, MIR3687, MIR3936HG, MIR423, MIR4322, MIR4323, MIR4492, MIR4519, MIR4638, MIR4645, MIR4683, MIR4707, MIR4710, MIR4740, MIR4754, MIR4783, MIR4784, MIR4787,
MIR503, MIR574, MIR611, MIR638, MIR760, MIR9-2, MIR92B, MIR933, MIR99AHG, MIRLET7I, MIS12, MIS18BP1, MIXL1, MKI67, MKRN3, MKS1, MLF2, MLST8, MMGT1, MMS22L, MN1, MOB2, MOCS2, MOGS, MON1A,
MORC2-AS1, MOV10, MPC2, MPDU1, MPHOSPH10, MPP2, MPZL3, MRI1, MROH8, MRPL11, MRPL28, MRPL38, MRPL4, MRPL48, MRPL53, MRPL9, MRPS12, MRPS28, MRTFA, MRTO4, MT3, MTARC1, MTARC2, MTCL3, MTHFS,
MTMR2, MVD, MXI1, MYB, MYC, MYCBP2, MYO18A, MYO1D, MYPN, MYRIP, MZT2B, NAA16, NAA38, NACAD, NAP1L1, NAP1L4, NATD1, NBPF1, NBR2, NCAPD2, NCKAP5, NCOA5, NDC1, NDP, NDUFA11,
NEBL, NECAB1, NECTIN3, NEK10, NEK8, NELFA, NEMP2, NEURL3, NFATC2, NFE2L3, NFIA, NFKB1, NFU1, NHLRC2, NIBAN2, NICOL1, NIPAL1, NIPAL2, NIPSNAP1, NIPSNAP3A, NKAPL, NMB, NME3, NME6, NOG,
NOL4L, NONO, NOS1AP, NOTCH2NLA, NOVA1, NPAS1, NPAS3, NPC1, NPDC1, NPEPPS, NPHP3-AS1, NPL, NPM2, NPRL2, NPY1R, NR2C2, NRARP, NRK, NRM, NRN1, NRROS, NSMAF, NSUN5, NT5DC1, NTN3,
NTN4, NTPCR, NUAK1, NUCB2, NUDT15, NUDT18, NUDT19, NUDT5, NUDT8, NUFIP1, NUP153, NUP160, NUP42, NUP62, NUP85, NUS1, OBSL1, OCEL1, OGFR, OLFML2A, ORAI1, ORC4, OTULIN, OTX1, OXA1L,
OXCT1, OXT, P2RX5, P2RX5-TAX1BP3, P2RY1, P2RY6, P4HTM, PABPC3, PABPC4L, PACS2, PACSIN1, PAGR1, PAIP1, PAIP2B, PALS2, PANK2, PANK4, PAPOLB, PAQR5, PARD3B, PARP9, PATJ, PAX9, PAXIP1, PBDC1,
PBX4, PBXIP1, PCBD1, PCBD2, PCDH7, PCDH9, PCDHA3, PCDHB15, PCDHB9, PCDHGA1, PCDHGA10, PCDHGA3, PCDHGA4, PCDHGA5, PCDHGA6, PCDHGA7, PCDHGA9, PCDHGB1, PCDHGB2, PCDHGB3, PCDHGB4, PCDHGB5, PCDHGB7, PCDHGC5, PCP4L1,
PCYOX1, PDAP1, PDCD10, PDE1B, PDE6D, PDGFC, PDIA3, PDPR, PDXDC1, PEF1, PELO, PELP1, PES1, PEX11B, PEX13, PEX14, PFDN4, PFN4, PGBD1, PGBD2, PHF14, PHF21B, PHF8, PHKB, PHPT1,
PI4K2A, PIAS4, PIEZO1, PIGB, PIGS, PIGU, PIGV, PIGX, PIK3CD, PILRB, PIM3, PINX1, PIP4K2B, PIR, PJVK, PKHD1L1, PKIA, PKIG, PKN3, PKP1, PLA2R1, PLAA, PLAAT4, PLCB4, PLEKHA2,
PLEKHA8, PLEKHB2, PLEKHG2, PLEKHM1P1, PLEKHO1, PLK1, PLOD3, PLSCR1, PLXNA4, PLXNC1, PMS1, PNMA8A, PNPLA7, POC1A, POC1B, POC1B-GALNT4, POGK, POLA1, POLG, POLR1G, POLR2J, POLR3GL, POM121C, PPFIBP2, PPIL1,
PPIL6, PPM1L, PPP1R12A, PPP1R13L, PPP1R14A, PPP1R1B, PPP1R42, PPP1R9A, PPP2R5A, PPP3CC, PPP4C, PPP6R3, PPT1, PPTC7, PRDM1, PRDM10-DT, PRDM16, PRKAR1B, PRKCE, PRKG1, PRMT2IP, PRNP, PROS1, PROSER2, PRPF3,
PRPF40B, PRPSAP1, PRR5, PRRT1, PRSS12, PRSS23, PRXL2B, PSD2, PSMA8, PSMB2, PSMB5, PSMD13, PSMD14, PSMD6, PTBP2, PTGR3, PTPN11, PTPN12, PTPN21, PTPRD, PTPRJ, PTTG1, PUS7, PYGO1, PYGO2,
QDPR, QKI, QNG1, QTMAN, RAB12, RAB13, RAB21, RAB27B, RAB39A, RAB3C, RAB40C, RAB43, RABEP2, RABIF, RABL2A, RAD21-AS1, RAE1, RAET1G, RAET1K, RAI1, RALGAPA1, RALGAPB, RALY, RAMP2, RANBP1,
RANBP9, RAP2A, RAPGEF3, RARRES1, RASA1, RASA2, RASA4, RASSF2, RASSF5, RAVER2, RBKS, RBM12B, RBM20, RBMS2, RBMS3, RCAN1, REL-DT, RELCH, RELN, RESF1, REV3L, RFC4, RFTN2, RFX8, RGL1,
RGMB, RGS16, RHOC, RHOV, RIC8A, RILPL2, RIMS1, RIMS3, RIPPLY2, RIPPLY3, RMND5A, RND1, RNF103-CHMP3, RNF138P1, RNF139, RNF146, RNF19B, RNF207, RNF214, RNF38, RNF43, RNF6, RNPS1, RNU4ATAC, RO60,
ROR2, RORB, RPL15, RPL23AP7, RPL23AP82, RPL27A, RPP38, RPP38-DT, RPRD1A, RPRD2, RPRM, RPRML, RPS10, RPS10-NUDT3, RPS19, RPS26, RPS27L, RPSA2, RPSAP52, RPUSD2, RRAGD, RRP7A, RSPO3, RTN1, RTN4RL1,
RUNDC3B, RUNX2, RUSC1-AS1, RXYLT1, RYBP, S100A10, SAMD14, SAMD9, SATB2, SCAMP2, SCARNA16, SCCPDH, SCG2, SCIN, SCN1B, SCRIB, SCRN3, SCYL2, SCYL3, SDC1, SDK1, SEC11A, SEC24B, SELENOH, SEMA3C,
SEMA5B, SEPTIN7P9, SERF2-C15ORF63, SERPINB1, SERTAD4, SESTD1, SETD4, SETD7, SF1, SFI1, SFT2D1, SGK3, SGMS2, SH2B1, SH3BGRL2, SHH, SHISA4, SHISAL2A, SHOX2, SHROOM2, SIAH1, SIAH2, SIK3, SIRPA, SIX4,
SKOR1, SLC12A2, SLC12A5, SLC16A13, SLC18B1, SLC19A3, SLC22A4, SLC24A3, SLC25A10, SLC25A14, SLC25A33, SLC25A48, SLC25A51, SLC2A1, SLC2A13, SLC2A14, SLC2A4, SLC2A8, SLC35E2B, SLC35E4, SLC37A2, SLC38A4, SLC39A10, SLC39A8, SLC39A9,
SLC41A1, SLC4A1AP, SLC66A1LP, SLC68A1, SLC6A6, SLC71A2, SLC71A3P, SLC7A1, SLC9A8, SLCO2A1, SLF2, SLFN12L, SLIT2, SMAD2, SMAD3, SMCHD1, SMG6, SMG7-AS1, SMIM13, SMO, SNAI3-AS1, SNAP23, SNORA13, SNORA14B, SNORA17B,
SNORA37, SNORA48, SNORA64, SNORA78, SNORA7A, SNORA84, SNORD104, SNORD110, SNORD12C, SNORD16, SNORD18A, SNORD2, SNORD25, SNORD43, SNORD50B, SNORD54, SNORD60, SNORD68, SNORD74, SNORD75, SNORD95, SNRPA, SNRPC, SNRPD2, SNRPD3,
SNTB1, SNX25, SNX31, SNX5, SNX9, SOS1, SOWAHA, SOWAHD, SOX12, SOX2, SOX5, SP110, SP3, SP9, SPACA5, SPATA2, SPATA33, SPATA4, SPATS2, SPCS1, SPEN-AS1, SPINK2, SPMIP4, SPOCD1, SPRED1,
SPTSSA, SPTSSB, SRCAP, SRD5A3, SRP54, SRP9, SRSF8, SS18L1, SSH2, SSPN, SSR4, SSTR2, ST3GAL2, ST3GAL3, STAC, STAC2, STARD4, STARD8, STK11IP, STK25, STK35, STON1-GTF2A1L, STPG2, STRIP2, STX10,
STX8, SUDS3, SUPT16H, SUPT7L, SVIL, SVOP, SYCP2L, SYN1, SYNE2, SYNGR4, SYPL1, SYPL2, SYT2, SYT9, TACC3, TACR1, TAF3, TAF4, TAF6, TAF9, TANGO6, TAOK1, TARBP1, TBC1D1, TBC1D9B,
TBCK, TBX2, TBX20, TBXA2R, TCEA1, TCEAL1, TCF7L2, TCP11L1, TEN1, TEN1-CDK3, TEP1, TERF1, TESC, TESMIN, TFAP2A, TFAP2E, TGFB3, TGFBR2, TGOLN2, THAP10, THAP7-AS1, THAP8, THEM4, TIMELESS, TIMM13,
TIMM17B, TIMM8A, TIMM9, TLCD4-RWDD3, TLCD5, TLK2, TLL1, TLR3, TM2D1, TMEFF1, TMEFF2, TMEM102, TMEM123, TMEM131, TMEM132E-DT, TMEM138, TMEM140, TMEM144, TMEM158, TMEM167B, TMEM17, TMEM171, TMEM192, TMEM201, TMEM221,
TMEM248, TMEM53, TMEM62, TMEM63C, TMEM74, TMEM86A, TMEM8B, TMEM91, TMT1A, TMTC2, TMUB2, TNFRSF10B, TNFRSF1B, TNFRSF21, TNIK, TNRC6A, TNRC6B, TOB2P1, TOMM6, TOMM70, TONSL, TOR1AIP1, TOR4A, TP53BP1, TP53I3,
TP53INP1, TPRA1, TPRN, TRAF5, TRAPPC4, TRIM2, TRIM28, TRIM47, TRIM62, TRIM7, TRMT2B, TRPC3, TSC22D3, TSGA10, TSNAXIP1, TSPYL1, TSPYL2, TTBK2, TTC19, TTC23L, TTC31, TTC9, TTLL11, TTTY14, TTYH2,
TUBB2A, TUBGCP2, TUBGCP6, TVP23B, TXLNA, TXNDC17, TXNL4B, TYW1, UACA, UAP1L1, UBAC2, UBE2B, UBE2H, UBE2Q2, UBE2S, UBE2U, UBE3C, UBLCP1, UBN1, UBN2, UBR5, UBTF, UBXN2A, UGCG, UGT8,
ULBP1, ULK1, UMPS, UNC45A, UNK, UPF2, UPP1, UQCC1, URGCP-MRPS24, USP34, USP45, USP53, VAMP3, VAMP4, VIM, VMA22, VPS37C, VPS54, VSTM5, VWA1, WASH2P, WASHC2A, WBP1, WBP4, WDPCP,
WDR11, WDR26, WDR38, WDR45, WDR70, WDR82, WHAMMP2, WHAMMP3, WNT1, WNT5A, WSCD2, WWC3, XKR8, XKR9, XPO6, YAE1, YAP1, YBX1, YEATS2, YIPF6, YJU2, YPEL2, YTHDF2, YWHAQ, YY1AP1,
ZBBX, ZBTB20, ZBTB37, ZBTB4, ZBTB44, ZBTB8B, ZC3H14, ZCCHC14, ZCCHC2, ZDBF2, ZDHHC14, ZDHHC21, ZFAND3, ZFP1, ZFP36L1, ZFY, ZFYVE28, ZFYVE9, ZHX1-C8orf76, ZMAT1, ZMYND10, ZMYND12, ZNF114, ZNF133, ZNF16,
ZNF165, ZNF182, ZNF2, ZNF22-AS1, ZNF286A, ZNF286B, ZNF322, ZNF335, ZNF337, ZNF33A, ZNF354C, ZNF362, ZNF365, ZNF391, ZNF414, ZNF428, ZNF432, ZNF440, ZNF446, ZNF488, ZNF491, ZNF503-AS2, ZNF510, ZNF518B, ZNF544,
ZNF570, ZNF579, ZNF581, ZNF587, ZNF625, ZNF625-ZNF20, ZNF628, ZNF629, ZNF644, ZNF652, ZNF658, ZNF688, ZNF69, ZNF702P, ZNF711, ZNF717, ZNF721, ZNF724, ZNF740, ZNF763, ZNF768, ZNF771, ZNF773, ZNF774, ZNF775,
ZNF777, ZNF782, ZNF783, ZNF784, ZNF787, ZNF792, ZNF793, ZNF813, ZNF815P, ZNF829, ZNF837, ZNF84, ZNF843, ZNF85, ZNF875, ZNHIT1, ZNRF2P1, ZNRF2P2, ZSCAN1, ZSCAN16, ZSWIM2, ZSWIM7, ZSWIM8, ZXDB, ZYG11A
